# NCI-H2170

Organism: Homo sapiens
Source: Harmonizome dataset Klijn et al., Nat. Biotechnol., 2015 Cell Line Gene Mutation Profiles
Set type: cell line
Association: gene-cell line associations by mutation of gene in cell line
Measurement: single nucleotide polymorphism by microarray

Genes (102):
SCAF8, TOGARAM1, CAMSAP3, ARHGAP39, ATR, TEX2, SLC25A25, AKR1C3, R3HDM2, ZGPAT, SLC25A14, SAXO6, NETO1, RAB11FIP1, MREG, TP53, COP1, HMGCL, PKM, AKR1C4, SCFD2, UNC119, CDK12, HYCC2, KIF13B,
NEMF, KEAP1, THSD1, NRP1, NUP153, ZNF638, COQ6, MGA, GUCY1A1, OSMR, PALM, PTPN13, ILF3, RHOA, DPYD, WNK3, PRTG, DYNC1H1, FAM117B, PER2, POFUT1, NCKAP1, MLEC, BACH2, PTDSS1,
APC, AMPD3, SRPK1, TRIM56, ZNF875, HERC2, GALNT13, TNIK, SPAG1, IGFLR1, EXO1, RIN3, SLC38A5, C2orf69, KRT78, DNAJC10, DDX19B, FASN, DAB2IP, SIK3, SF3B3, TMEM163, PRSS41, ANKIB1, ARHGEF16,
MAP2, ASPM, NSUN6, BFSP1, PLEKHG1, MTCL2, NR2C2AP, PEX3, TMEM268, DTX2, CCDC61, CCDC137, SELENOI, INCENP, AMPH, ARHGEF39, NAE1, FKBP10, CNTLN, ANKRD12, NCAPD3, CENPE, VWDE, TMEM39A, RNF103,
EIF3E, BMF
